microRNA set: mRNA destabilization (GO:0061157)
Species: Mus musculus
Database: miEAA, GO Annotations indirect mature

microRNAs (24):
mmu-miR-17-5p mmu-miR-23b-3p mmu-miR-466i-3p mmu-miR-494-3p mmu-miR-136-5p mmu-miR-223-3p mmu-miR-541-5p mmu-let-7b-5p mmu-miR-758-3p mmu-miR-122-5p mmu-miR-324-3p mmu-miR-3473c mmu-miR-511-3p mmu-miR-340-5p mmu-miR-9-5p mmu-miR-19b-3p mmu-miR-669f-3p mmu-miR-30e-5p mmu-miR-26a-5p mmu-miR-23a-3p mmu-miR-181a-5p mmu-miR-148a-3p mmu-miR-582-5p mmu-miR-297a-5p
